Ddx19b
Mus musculus, miEAA, NPInter mature

microRNAs (3):
mmu-miR-410-3p, mmu-miR-703, mmu-miR-302a-3p
